Organism: Caenorhabditis elegans
Source: TF2DNA, genes with a predicted binding site upstream (part 3 of 3)

Predicted targets, continued:
set-17 set-18 set-19 set-20 set-21 set-22 set-25 set-26 set-27 set-3 set-32 set-6 set-8 seu-1 sfrp-1 sft-4 sftb-1 sftb-2 sfxn-1.2 sfxn-5 sgca-1 sgt-1 shc-3 shl-1 sid-1
sid-2 sid-3 sin-3 sipa-1 sir-2.3 ska-1 ska-3 skr-13 skr-6 slc-17.1 slc-17.3 slc-17.5 slc-25A18.1 slc-25A18.2 slc-25A46 slc-25A51 slc-28.1 slc-30A5 slc-36.1 slc-5A12 slcf-1 slcr-46.1 sld-2 slmp-1 slrp-1
slt-1 slx-1 sma-1 sma-10 sma-4 sma-5 sma-6 smc-4 smc-5 smcr-8 smd-1 smex-1 smf-3 smg-1 smgl-1 smr-1 smrd-1 sms-2 sna-1 sna-2 sna-3 snai-1 snf-6 snf-8 snfc-5
sng-1 snn-1 snpc-1.2 snpc-1.3 snpc-3.4 snpn-1 snr-3 snr-6 snr-7 snrp-200 snrp-3 snrp-40.2 snu-66 snx-1 snx-3 soc-2 soc-3 sod-1 sodh-2 sol-2 somi-1 sop-2 sorb-1 sorf-2 sosi-1
sox-2 spas-1 spat-2 spat-3 spc-2 spch-3 spcs-2 spd-1 spe-12 spe-15 spe-17 spe-19 spe-36 spe-45 spe-5 spe-51 spe-57 spe-6 spe-9 spex-2 spex-3 spi-1 spi-4 spia-1 spig-13
spig-14 spig-18 spig-20 spig-5 spig-9 spl-1 spp-13 spp-19 spp-20 spp-25 spp-31 spp-5 spr-1 spr-2 sprr-1 sprr-2 spsb-1 spt-4 sptf-2 sptl-3 spv-1 sqrd-1 sqst-1 sqt-1 sqv-1
sqv-2 sqv-6 sqv-7 sqv-8 sra-14 sra-21 sra-24 sra-25 sra-26 sra-28 sra-33 sra-34 sra-35 sra-36 sra-37 sra-38 sra-7 sra-9 srab-17 srab-18 srab-21 srab-24 srab-25 srab-3 srab-4
srab-7 srap-1 srb-16 srb-3 srb-6 srb-7 srb-8 srb-9 srbc-1 srbc-10 srbc-11 srbc-12 srbc-2 srbc-23 srbc-26 srbc-27 srbc-29 srbc-3 srbc-32 srbc-33 srbc-36 srbc-43 srbc-45 srbc-48 srbc-50
srbc-62 srbc-63 srbc-66 srbc-70 srbc-71 srbc-77 srbc-78 srbc-81 srbc-82 srd-13 srd-15 srd-16 srd-17 srd-18 srd-21 srd-23 srd-25 srd-26 srd-3 srd-30 srd-33 srd-41 srd-5 srd-50 srd-51
srd-53 srd-54 srd-58 srd-59 srd-64 srd-67 srd-8 sre-12 sre-14 sre-19 sre-2 sre-21 sre-22 sre-32 sre-33 sre-34 sre-35 sre-36 sre-38 sre-39 sre-46 sre-47 sre-48 sre-49 sre-52
sre-53 sre-9 srg-1 srg-15 srg-19 srg-21 srg-24 srg-3 srg-31 srg-32 srg-34 srg-36 srg-40 srg-44 srg-46 srg-50 srg-55 srg-56 srg-66 srg-68 srg-7 srh-10 srh-105 srh-109 srh-111
srh-112 srh-115 srh-119 srh-122 srh-125 srh-129 srh-130 srh-137 srh-139 srh-141 srh-142 srh-148 srh-149 srh-16 srh-172 srh-173 srh-177 srh-179 srh-184 srh-185 srh-193 srh-195 srh-2 srh-203 srh-206
srh-209 srh-21 srh-215 srh-22 srh-228 srh-23 srh-234 srh-235 srh-236 srh-241 srh-251 srh-257 srh-261 srh-27 srh-271 srh-275 srh-279 srh-28 srh-282 srh-286 srh-287 srh-292 srh-295 srh-297 srh-3
srh-30 srh-31 srh-33 srh-34 srh-4 srh-46 srh-48 srh-49 srh-56 srh-62 srh-69 srh-7 srh-70 srh-74 srh-78 srh-80 srh-99 sri-10 sri-12 sri-16 sri-18 sri-2 sri-26 sri-33 sri-38
sri-4 sri-42 sri-47 sri-53 sri-54 sri-63 sri-66 sri-70 sri-71 sri-73 sri-78 sri-9 srj-10 srj-15 srj-16 srj-18 srj-20 srj-23 srj-24 srj-25 srj-32 srj-33 srj-38 srj-44 srj-57
srj-9 srlf-10 srlf-11 srlf-13 srlf-19 srlf-26 srlf-28 srlf-29 srlf-36 srlf-37 srlf-6 srlf-9 srp-3 srp-7 srpa-68 srpa-72 srr-10 srr-5 srr-9 srrt-1 srsx-12 srsx-15 srsx-18 srsx-29 srsx-3
srsx-30 srsx-31 srsx-33 srsx-40 srsx-6 srsx-7 srsy-1 srt-13 srt-17 srt-18 srt-22 srt-23 srt-24 srt-26 srt-28 srt-29 srt-30 srt-31 srt-33 srt-38 srt-47 srt-49 srt-5 srt-53 srt-61
srt-62 srt-71 srt-8 sru-13 sru-16 sru-17 sru-19 sru-24 sru-36 sru-37 sru-39 sru-4 sru-45 srv-13 srv-15 srv-16 srv-17 srv-19 srv-21 srv-22 srv-25 srv-26 srv-29 srv-31 srv-32
srv-34 srw-1 srw-112 srw-115 srw-117 srw-121 srw-124 srw-127 srw-13 srw-14 srw-142 srw-143 srw-145 srw-15 srw-17 srw-21 srw-30 srw-31 srw-32 srw-34 srw-36 srw-38 srw-39 srw-4 srw-40
srw-42 srw-43 srw-56 srw-58 srw-59 srw-63 srw-65 srw-69 srw-72 srw-75 srw-76 srw-79 srw-8 srw-85 srw-87 srw-88 srw-9 srw-96 srx-104 srx-105 srx-108 srx-117 srx-125 srx-131 srx-133
srx-134 srx-18 srx-21 srx-24 srx-26 srx-28 srx-29 srx-31 srx-32 srx-35 srx-36 srx-38 srx-39 srx-4 srx-42 srx-45 srx-47 srx-50 srx-65 srx-67 srx-73 srx-76 srx-77 srx-78 srx-8
srx-80 srx-89 srx-90 srx-95 srx-96 srx-98 srxa-1 srxa-19 srxa-6 srz-101 srz-102 srz-11 srz-12 srz-15 srz-18 srz-20 srz-23 srz-24 srz-28 srz-38 srz-42 srz-48 srz-56 srz-58 srz-61
srz-63 srz-64 srz-75 srz-76 srz-79 srz-8 srz-82 srz-85 srz-9 srz-90 srz-94 srz-97 ssb-1 ssp-34 ssp-35 ssq-3 ssq-4 sss-1 sst-20 ssu-1 ssu-2 stau-1 stdh-2 stn-1 stn-2
sto-2 sto-3 str-1 str-10 str-101 str-103 str-116 str-12 str-123 str-124 str-125 str-129 str-13 str-130 str-139 str-140 str-141 str-145 str-149 str-150 str-154 str-161 str-162 str-163 str-164
str-165 str-166 str-172 str-177 str-178 str-181 str-190 str-196 str-199 str-205 str-217 str-225 str-23 str-231 str-236 str-243 str-244 str-245 str-247 str-254 str-255 str-256 str-257 str-260 str-262
str-265 str-267 str-32 str-33 str-41 str-45 str-5 str-55 str-56 str-61 str-71 str-76 str-78 str-8 str-81 str-82 str-84 str-86 str-89 str-94 str-96 strd-1 strl-1 stt-3 sucg-1
sucl-1 sucl-2 suex-2 suf-1 sulp-2 sulp-4 sulp-8 sup-17 sup-37 sups-1 sur-2 sur-7 suro-1 sut-1 sut-2 svh-11 swan-2 swd-2.1 swip-10 sws-1 swsn-1 swsn-2.2 swsn-6 swsn-7 swt-1
swt-2 swt-3 swt-4 swt-7 syd-1 syd-9 sydn-1 sym-3 syp-1 sys-1 syx-18 syx-3 szy-20 szy-4 T01B4.3 T01B7.13 T01C1.4 T01C3.11 T01C3.3 T01C4.8 T01C8.2 T01C8.3 T01D1.4 T01D1.5 T01D1.7
T01D3.3 T01D3.6 T01E8.1 T01G1.2 T01G1.4 T01G5.7 T01G5.8 T01G6.10 T01H3.5 T02B11.4 T02C5.1 T02D1.4 T02E1.6 T02E1.7 T02E9.5 T02G5.15 T02G6.2 T02G6.5 T02H6.3 T02H6.5 T02H6.8 T03E6.2 T03F1.11 T03F1.6 T03F6.3
T03F6.4 T03F6.6 T03F7.5 T04A11.2 T04A11.5 T04A6.1 T04A6.3 T04A8.18 T04A8.7 T04C10.3 T04C12.1 T04C9.3 T04D3.8 T04F8.8 T04G9.4 T05A10.6 T05A12.6 T05A7.11 T05A7.6 T05A8.6 T05A8.8 T05B4.10 T05B4.12 T05B9.1 T05C1.3
T05C12.15 T05C12.8 T05C3.2 T05E12.6 T05E7.4 T05F1.4 T05F1.7 T05F1.8 T05G5.4 T05G5.5 T05H10.8 T05H4.11 T05H4.3 T06A4.1 T06D10.3 T06D8.9 T06E6.1 T06E8.2 T06F4.1 T06G6.3 T06G6.5 T06G6.8 T07A5.1 T07A5.7 T07A9.12
T07A9.14 T07A9.15 T07C12.10 T07C4.12 T07D1.5 T07D3.2 T07D3.4 T07D3.9 T07D4.2 T07E3.2 T07E3.3 T07F10.5 T07F12.1 T07G12.2 T07G12.8 T07H6.4 T08B1.4 T08B2.12 T08D2.4 T08D2.5 T08D2.8 T08G3.13 T08G3.7 T08G5.1 T08G5.2
T08G5.8 T08H10.3 T09B4.5 T09B4.7 T09B9.1 T09D3.3 T09D3.8 T09D3.9 T09E11.10 T09E11.6 T09E11.9 T09F5.10 T09F5.12 T09F5.20 T10B10.9 T10B11.6 T10B11.8 T10B5.3 T10B5.7 T10C6.15 T10C6.16 T10C6.7 T10D4.14 T10E9.2 T10E9.6
T10E9.8 T10G3.2 T10G3.3 T10H4.13 T10H4.4 T10H9.1 T11B7.1 T11F8.1 T11F8.5 T11F9.1 T11F9.14 T11F9.21 T11G6.4 T12A2.5 T12A7.2 T12A7.9 T12B3.3 T12B5.15 T12D8.10 T12D8.5 T12F5.2 T12G3.6 T13A10.1 T13C5.7 T13C5.9
T13F2.6 T13G4.1 T13G4.5 T13H5.1 T13H5.8 T14A8.2 T14B4.3 T14B4.5 T14B4.8 T14B4.9 T14F9.2 T14G10.8 T14G8.2 T14G8.3 T15B12.1 T15B7.1 T15B7.17 T15D6.5 T16A9.3 T16G1.4 T16G1.5 T16G12.1 T16G12.8 T16H12.13 T18D3.5
T18D3.6 T19A6.1 T19A6.4 T19B10.12 T19B10.2 T19B4.5 T19C3.2 T19C3.4 T19C4.5 T19C9.10 T19D12.2 T19D12.3 T19D12.6 T19H12.12 T19H12.6 T19H5.4 T20B12.4 T20B12.7 T20B3.1 T20B3.14 T20B6.2 T20D3.11 T20D4.13 T20D4.15 T20D4.17
T20D4.4 T20D4.9 T20F5.6 T20F5.7 T20G5.8 T20G5.9 T20H9.6 T21B10.4 T21B4.15 T21B6.3 T21C12.4 T21C9.11 T21C9.13 T21D12.12 T21E12.5 T21H3.1 T21H3.5 T21H8.5 T22A3.6 T22B2.1 T22B2.2 T22B7.7 T22C1.12 T22C8.1 T22C8.4
T22C8.6 T22D1.17 T22D1.2 T22D1.5 T22D1.6 T22D1.8 T22F3.8 T22F7.1 T22F7.3 T22F7.4 T22H2.4 T23B12.5 T23B3.6 T23B5.3 T23B5.4 T23D5.8 T23E1.2 T23E1.3 T23E7.2 T23E7.6 T23F1.3 T23F6.5 T23G11.1 T23G4.127 T23G5.3
T23G7.2 T24A6.20 T24A6.7 T24D8.6 T24E12.1 T24E12.11 T24E12.12 T24H10.1 T24H10.5 T24H7.2 T25B2.1 T25B6.1 T25B6.3 T25B6.5 T25B9.1 T25B9.11 T25B9.2 T25B9.5 T25B9.8 T25G12.13 T25G3.1 T25G3.3 T26A5.2 T26A5.6 T26C12.2
T26C5.2 T26C5.3 T26E3.10 T26E3.7 T26E4.10 T26E4.7 T26F2.1 T26G10.3 T26H10.2 T26H5.4 T26H5.8 T26H8.5 T27A8.2 T27A8.3 T27D12.6 T27E7.1 T27E9.2 T27F6.10 T27F6.7 T27F6.8 T27F7.12 T28A11.18 T28A11.4 T28A8.2 T28A8.3
T28A8.5 T28A8.6 T28A8.8 T28B8.3 T28B8.4 T28C12.1 T28C12.2 T28C6.11 T28C6.7 T28D9.12 T28F12.1 T28F3.5 T28F4.1 T28F4.3 T28F4.6 T28H11.7 tac-1 tads-1 taf-11.1 taf-3 taf-4 taf-7.1 tag-10 tag-120 tag-138
tag-151 tag-18 tag-243 tag-244 tag-275 tag-276 tag-281 tag-293 tag-89 tald-1 tass-1 tat-5 tat-6 tax-2 tax-4 tba-6 tbb-1 tbb-2 tbb-6 tbc-14 tbc-17 tbc-19 tbc-9 tbcd-1 tbck-1
tbx-11 tbx-35 tbx-36 tbx-41 tbx-43 tbx-7 tcl-2 tct-1 tctn-1 tdo-2 tdpo-1 tep-1 test-1 tftc-3 tftc-5 tgs-1 tgt-1 thn-2 thoc-1 thoc-2 thoc-7 timm-17B.1 timm-17B.2 tin-10 tin-13
tipn-1 tir-1 tkr-2 tli-1 tlk-1 tlp-1 tmed-1 tmem-135 tmem-17 tmem-231 tmem-24 tmie-1 tmyb-1 tni-1 tni-4 tnt-3 tnt-4 toc-1 toca-2 tofu-1 tofu-4 tofu-7 tomm-20 tos-1 tpan-1
tph-1 tps-2 tpst-1 tpst-2 tpxl-1 tra-1 trap-4 trd-1 tre-2 tre-3 tres-1 trh-1 tric-1B.2 trmt-10A trpl-3 trpp-10 trpp-3 trx-2 trx-3 trx-4 try-12 try-13 try-3 try-4 try-7
tsen-54 tsp-1 tsp-10 tsp-11 tsp-13 tsp-14 tsp-17 tsp-19 tsp-20 tsp-21 tspo-1 ttbk-8.1 ttbk-8.2 ttc-37 ttc-4 ttc-5 ttc-7 ttll-12 ttll-5 ttn-1 ttr-13 ttr-16 ttr-18 ttr-22 ttr-32
ttr-35 ttr-4 ttr-44 ttr-45 ttr-46 ttr-49 ttr-5 ttr-52 ttr-54 ttr-55 ttr-56 ttr-58 ttx-7 ttyh-1 tufm-1 tufm-2 tut-1 twf-2 twk-12 twk-13 twk-18 twk-21 twk-23 twk-30 twk-31
twk-33 twk-34 twk-35 twk-37 twk-43 twk-46 twk-5 twk-6 txdc-9 txt-1 txt-10 txt-12 txt-14 txt-18 txt-2 tyr-1 tyr-3 tyr-4 uad-2 ubc-1 ubc-16 ubc-18 ubc-24 ubc-25 ubc-26
ubc-6 ubc-7 ubc-8 ubl-5 ubr-4 ubxn-1 ubxn-3 ucp-4 ucr-11 ufc-1 ufd-1 ufl-1 ufm-1 uggt-2 ugt-15 ugt-3 ugt-34 ugt-37 ugt-38 ugt-41 ugt-45 ugt-47 ugt-48 ugt-49 ugt-51
ugt-55 ugt-56 ugt-58 ugt-61 ugt-65 ugt-66 ugt-8 uig-1 ule-2 ulp-2 ulp-5 umps-1 unc-101 unc-103 unc-104 unc-112 unc-120 unc-13 unc-14 unc-15 unc-16 unc-17 unc-2 unc-24 unc-25
unc-4 unc-40 unc-41 unc-44 unc-45 unc-49 unc-50 unc-52 unc-53 unc-68 unc-73 unc-83 unc-86 unc-93 unc-95 uncp-18 unk-1 urb-1 usip-1 usp-39 usp-4 usp-46 usp-5 vab-15 vab-19
valv-1 vamp-7 vamp-8 vang-1 vars-1 VB0395L.1 VC5.1 VC5.2 vep-1 vep-2 ver-3 ver-4 vet-6 vha-1 vha-10 vha-12 vha-14 vha-17 vha-2 vha-20 vha-3 vha-4 vhp-1 viro-2 vit-5
vit-6 vkmt-1 vmo-1 vps-11 vps-13D vps-16 vps-20 vps-26 vps-34 vps-37 vps-50 vps-51 vps-53 vps-72 vrk-1 vsra-1 vti-1 VW02B12L.2 vwa-8 VY35H6BL.2 W01A8.8 W01B11.1 W01B11.6 W01B6.3 W01B6.5
W01C9.1 W01H2.2 W02A2.8 W02B12.12 W02B12.13 W02B12.16 W02B8.1 W02D3.12 W02D7.12 W02D7.5 W02D9.4 W02D9.6 W02D9.8 W02D9.9 W02H5.11 W02H5.2 W03A5.4 W03B1.3 W03C9.1 W03C9.2 W03D2.6 W03D2.9 W03D8.1 W03F8.6 W03F9.3
W03F9.4 W03G1.2 W03G11.2 W03G9.5 W03G9.9 W04A4.3 W04A8.1 W04A8.3 W04A8.4 W04B5.3 W04B5.5 W04C9.2 W04C9.4 W04C9.6 W04E12.2 W04E12.3 W04G3.5 W04G5.10 W04G5.16 W04G5.3 W04G5.4 W04H10.1 W04H10.6 W05B2.7 W05B5.1
W05F2.7 W05H12.4 W05H9.2 W05H9.3 W06D11.5 W06D12.6 W06E11.1 W06G6.10 W06G6.2 W06H8.4 W07A12.4 W07E11.1 W07G1.1 W07G4.1 W07G4.2 W07G4.8 W08A12.2 W08E12.4 W08E12.5 W08E12.6 W08F4.11 W08F4.5 W09B7.2 W09C2.7 W09C2.8
W09C3.2 W09C3.7 W09C3.8 W09D10.4 W09D10.5 W09D6.1 W09D6.5 W09G3.1 W09G3.8 W09H1.1 W09H1.4 W10G11.17 W10G11.4 W10G6.1 wac-1.2 wago-2 wago-4 wah-1 wbp-11 wdr-31 wdr-4 wdr-60 wdr-62 wdr-83 wee-1.3
wht-1 wht-5 wrb-1 wrk-1 wrm-1 wshc-2 wsp-1 wve-1 xbx-9 xnd-1 xpa-1 xpd-1 xrep-4 xrn-2 xtr-2 xxxp-1 Y102A11A.1 Y102A11A.5 Y102A11A.9 Y102A5C.36 Y102A5C.40 Y102E9.6 Y104H12D.2 Y105C5A.12 Y105C5A.1269
Y105C5A.1272 Y105C5A.1273 Y105C5B.1418 Y105C5B.15 Y105C5B.19 Y105C5B.23 Y105C5B.9 Y105E8A.1 Y105E8A.2 Y105E8A.24 Y105E8A.27 Y105E8A.28 Y105E8A.29 Y105E8A.32 Y106G6D.1 Y106G6D.3 Y106G6D.4 Y106G6D.6 Y106G6E.4 Y106G6G.1 Y106G6G.6 Y106G6H.1 Y106G6H.13 Y106G6H.16 Y106G6H.6
Y106G6H.8 Y108F1.1 Y108F1.5 Y108G3AL.2 Y10G11A.1 Y110A2AL.2 Y110A2AL.5 Y110A2AM.4 Y111B2A.1 Y111B2A.12 Y111B2A.2 Y111B2A.27 Y113G7A.12 Y113G7A.22 Y113G7B.15 Y113G7B.28 Y116A8A.2 Y116A8A.4 Y116A8B.4 Y116A8C.19 Y116A8C.20 Y116A8C.3 Y116A8C.33 Y116A8C.37 Y116A8C.38
Y116A8C.49 Y116F11B.11 Y116F11B.6 Y116F11B.8 Y119C1B.10 Y119C1B.11 Y119D3B.14 Y11D7A.5 Y11D7A.8 Y12A6A.1 Y14H12A.1 Y15E3A.4 Y17D7B.3 Y17D7C.1 Y17D7C.2 Y17G7B.12 Y17G7B.18 Y17G7B.22 Y17G7B.8 Y17G9A.3 Y17G9A.4 Y17G9B.11 Y17G9B.2 Y18D10A.11 Y18D10A.2
Y18H1A.11 Y18H1A.15 Y18H1A.9 Y19D10A.1 Y19D10A.10 Y19D10A.16 Y19D10A.17 Y19D10A.4 Y19D10A.5 Y19D10B.6 Y19D2B.1 Y1A5A.2 Y1B5A.1 Y20C6A.1 Y20F4.4 Y22D7AL.10 Y22D7AL.15 Y22D7AR.12 Y22D7AR.14 Y22D7AR.7 Y23H5B.12 Y24F12A.1 Y25C1A.2 Y25C1A.8 Y26G10.4
Y27F2A.11 Y27F2A.8 Y32B12A.4 Y32F6A.4 Y32G9A.12 Y32G9A.13 Y32G9A.2 Y32G9B.1 Y32H12A.6 Y34B4A.7 Y34D9A.7 Y37A1A.3 Y37A1A.4 Y37A1B.7 Y37B11A.3 Y37D8A.19 Y37D8A.25 Y37D8A.5 Y37E11B.6 Y37E11B.7 Y37F4.2 Y37F4.4 Y37F4.5 Y37F4.7 Y37F4.8
Y37H2A.11 Y37H2A.13 Y37H2A.7 Y37H2C.4 Y38A10A.11 Y38A10A.2 Y38C1AB.3 Y38C1AB.7 Y38C1BA.4 Y38E10A.22 Y38E10A.28 Y38F1A.1 Y38F1A.2 Y38F1A.4 Y38F2AL.12 Y38F2AR.10 Y38F2AR.13 Y38H6C.25 Y38H6C.9 Y38H8A.4 Y38H8A.7 Y39A1A.20 Y39A1A.27 Y39A3A.2 Y39A3A.3
Y39A3A.4 Y39B6A.10 Y39B6A.18 Y39B6A.27 Y39B6A.30 Y39B6A.37 Y39B6A.42 Y39B6A.43 Y39C12A.9 Y39D8A.1 Y39E4B.5 Y39F10A.2 Y39F10C.1 Y39G10AR.11 Y39G10AR.15 Y39G8B.5 Y39G8C.2 Y40B1B.7 Y40C5A.4 Y40C7B.4 Y40C7B.5 Y40H4A.2 Y40H7A.4 Y41C4A.11 Y41C4A.22
Y41C4A.7 Y41C4A.8 Y41D4A.7 Y41D4B.11 Y41D4B.4 Y41E3.6 Y41E3.8 Y41G9A.10 Y41G9A.5 Y42G9A.2 Y42G9A.3 Y42H9AR.1 Y42H9AR.2 Y42H9AR.5 Y43B11AL.1 Y43C5A.2 Y43C5A.3 Y43C5B.2 Y43D4A.2 Y43D4A.5 Y43E12A.3 Y43F4B.10 Y43F8B.11 Y43F8B.13 Y43F8B.2
Y43F8B.25 Y43F8B.3 Y43F8C.15 Y43F8C.16 Y43F8C.17 Y43F8C.23 Y43F8C.9 Y44A6D.1 Y44A6D.6 Y45F10A.7 Y45F10B.13 Y45F10B.15 Y45F10B.59 Y45F10C.2 Y45F10C.6 Y45F10D.14 Y45F10D.16 Y45F3A.9 Y45G12C.1 Y45G5AL.1 Y45G5AM.3 Y45G5AM.4 Y45G5AM.6 Y46G5A.14 Y46G5A.18
Y46G5A.20 Y46G5A.28 Y46G5A.36 Y46G5A.7 Y46G5A.8 Y46H3C.5 Y46H3D.1 Y47A7.2 Y47C4A.1 Y47D3A.13 Y47D3A.32 Y47D3A.34 Y47D3A.5 Y47D3B.3 Y47D7A.11 Y47D7A.15 Y47D7A.2 Y47D7A.7 Y47D7A.9 Y47G6A.14 Y47G6A.19 Y47G6A.29 Y47G6A.3 Y47G6A.33 Y47G7B.2
Y47H9B.2 Y47H9C.1 Y47H9C.8 Y47H9C.9 Y48A6B.8 Y48A6C.4 Y48A6C.8 Y48C3A.1 Y48C3A.18 Y48D7A.1 Y48E1C.2 Y48G10A.1 Y48G10A.6 Y48G1BM.6 Y48G1BM.7 Y48G1BR.1 Y48G1C.7 Y48G8AL.15 Y48G8AR.2 Y48G8AR.3 Y48G9A.6 Y49A10A.2 Y49A3A.4 Y49E10.16 Y49E10.21
Y49F6B.12 Y49F6B.6 Y49F6B.8 Y49F6C.2 Y4C6A.1 Y4C6B.1 Y4C6B.3 Y50C1A.2 Y50D4A.1 Y50D4A.4 Y50D4B.1 Y50D4B.2 Y50D4B.6 Y50D4B.7 Y50D4C.6 Y50D7A.10 Y50E8A.10 Y50E8A.2 Y51A2A.16 Y51A2B.16 Y51A2B.8 Y51A2B.9 Y51A2D.18 Y51A2D.21 Y51B9A.6
Y51B9A.7 Y51B9A.9 Y51H4A.22 Y51H4A.5 Y51H4A.6 Y51H4A.8 Y51H4A.936 Y51H7BR.8 Y51H7C.10 Y51H7C.8 Y52B11A.12 Y52B11A.4 Y52B11A.8 Y52E8A.2 Y53F4B.16 Y53F4B.17 Y53F4B.18 Y53F4B.23 Y53F4B.43 Y53F4B.62 Y53G8AL.3 Y53G8AM.4 Y53G8AM.8 Y53G8AR.9 Y54E10A.11
Y54E10A.6 Y54E10BL.1 Y54E2A.8 Y54E2A.9 Y54E5A.2 Y54E5A.5 Y54E5B.2 Y54F10AM.11 Y54F10AR.1 Y54F10BM.12 Y54G11A.1 Y54G11A.14 Y54G11A.4 Y54G11A.7 Y54G2A.16 Y54G2A.18 Y54G2A.19 Y54G2A.20 Y54G2A.21 Y54G2A.36 Y54G2A.48 Y54G2A.50 Y54G2A.52 Y54G2A.72 Y54G9A.5
Y55B1AR.3 Y55B1AR.4 Y55B1BR.6 Y55D5A.2 Y55F3BR.2 Y55F3C.4 Y55F3C.9 Y55H10A.2 Y56A3A.22 Y56A3A.30 Y56A3A.31 Y56A3A.33 Y56A3A.6 Y57A10A.13 Y57A10A.14 Y57A10A.24 Y57A10A.27 Y57A10A.29 Y57A10A.3 Y57A10A.4 Y57A10A.5 Y57A10A.8 Y57E12AL.1 Y57E12AL.6 Y57E12AR.1
Y57E12B.10 Y57G11B.2 Y57G11B.3 Y57G11B.5 Y57G11C.1131 Y57G11C.1144 Y57G11C.14 Y57G11C.23 Y57G11C.48 Y57G11C.499 Y57G11C.5 Y57G11C.7 Y57G7A.6 Y57G7A.8 Y58A7A.5 Y59A8B.21 Y59A8B.26 Y59A8B.8 Y59C2A.1 Y59C2A.2 Y59C2A.3 Y59E9AL.36 Y59E9AL.4 Y59E9AR.1 Y59E9AR.10
Y59E9AR.2 Y59E9AR.8 Y59E9AR.9 Y59H11AM.4 Y59H11AR.3 Y5F2A.3 Y60A3A.21 Y60A3A.23 Y60A3A.24 Y61A9LA.1 Y61A9LA.3 Y61B8A.6 Y62E10A.19 Y62H9A.11 Y62H9A.2 Y62H9A.9 Y65A5A.2 Y65A5A.24 Y65B4BL.4 Y65B4BL.6 Y65B4BR.1 Y66C5A.1 Y66D12A.11 Y66D12A.21 Y66D12A.7
Y67A10A.15 Y67A10A.2 Y67A10A.7 Y67D2.5 Y67D8B.2 Y67D8B.3 Y67D8C.6 Y67D8C.9 Y67H2A.10 Y68A4A.10 Y69A2AR.12 Y69A2AR.14 Y69A2AR.18 Y69A2AR.22 Y69A2AR.25 Y69A2AR.27 Y6B3B.1 Y6B3B.7 Y6B3B.9 Y6E2A.10 Y6E2A.4 Y6E2A.7 Y6G8.14 Y6G8.15 Y6G8.6
Y6G8.8 Y6G8.9 Y71A12B.15 Y71A12B.3 Y71A12B.8 Y71A12C.2 Y71F9AL.7 Y71F9AR.2 Y71F9B.1 Y71F9B.15 Y71F9B.6 Y71G12A.4 Y71G12B.10 Y71G12B.25 Y71G12B.38 Y71H2AM.11 Y71H2AM.14 Y71H2AM.20 Y71H2AM.6 Y71H2B.4 Y71H2B.5 Y73B3A.10 Y73B3A.11 Y73B3A.16 Y73B3A.3
Y73B3A.4 Y73B6A.1 Y73B6A.3 Y73B6BL.14 Y73B6BL.20 Y73B6BL.22 Y73B6BL.23 Y73B6BL.37 Y73C8B.5 Y73C8C.10 Y73C8C.12 Y73C8C.8 Y73E7A.5 Y73E7A.8 Y73F4A.2 Y73F4A.3 Y73F8A.1159 Y73F8A.20 Y73F8A.35 Y73F8A.36 Y74C10AL.2 Y75B12B.11 Y75B12B.13 Y75B12B.3 Y75B12B.8
Y75B8A.13 Y75B8A.32 Y75B8A.33 Y75B8A.39 Y75B8A.7 Y75D11A.1 Y75D11A.3 Y76A2B.4 Y76B12C.4 Y76B12C.9 Y77E11A.12 Y77E11A.3 Y77E11A.8 Y79H2A.3 Y7A5A.13 Y7A5A.8 Y7A5A.9 Y7A9A.1 Y81B9A.2 Y81B9A.3 Y82E9BL.18 Y82E9BL.19 Y82E9BR.1 Y82E9BR.17 Y82E9BR.19
Y82E9BR.22 Y82E9BR.3 Y82E9BR.6 Y82E9BR.9 Y87G2A.20 Y87G2A.25 Y8A9A.3 Y92H12BM.1 Y92H12BR.2 Y92H12BR.3 Y94A7B.11 Y94H6A.10 Y95B8A.2 Y95B8A.6 Y97E10AL.1 Y97E10AR.2 Y97E10C.1 Y9C2UA.1 Y9C2UA.2 Y9C9A.13 Y9C9A.16 Y9C9A.5 Y9C9A.8 yars-1 yif-1
zak-1 ZC101.1 ZC116.1 ZC123.1 ZC13.1 ZC132.9 ZC155.4 ZC190.2 ZC190.5 ZC190.7 ZC190.8 ZC190.9 ZC196.1 ZC196.2 ZC196.4 ZC196.9 ZC204.13 ZC21.10 ZC21.6 ZC239.13 ZC239.14 ZC239.15 ZC239.16 ZC239.17 ZC239.22
ZC239.3 ZC239.6 ZC247.1 ZC262.1 ZC262.5 ZC266.1 ZC328.5 ZC374.2 ZC376.8 ZC395.11 ZC404.15 ZC412.10 ZC412.4 ZC443.3 ZC449.2 ZC449.5 ZC449.8 ZC455.1 ZC477.10 ZC477.7 ZC487.1 ZC504.1 ZC581.10 ZC581.7 ZC581.9
ZC84.1 ZC84.6 zen-4 zfp-2 zfp-3 zhit-1 zhp-1 zig-13 zig-3 zim-2 zip-10 zip-11 zip-12 zip-5 zip-6 zipt-16 zipt-2.2 ZK1010.10 ZK1010.5 ZK1010.6 ZK105.6 ZK105.8 ZK1053.1 ZK1053.4 ZK1055.6
ZK1055.7 ZK1058.3 ZK1067.3 ZK1086.2 ZK1086.3 ZK1098.11 ZK1098.12 ZK1098.6 ZK1098.9 ZK1127.5 ZK1128.7 ZK1193.3 ZK1193.4 ZK121.2 ZK1225.1 ZK1225.4 ZK1240.2 ZK1240.4 ZK1240.6 ZK1248.15 ZK1248.17 ZK1248.20 ZK1248.4 ZK1248.5 ZK1290.1
ZK1290.10 ZK1290.11 ZK1290.7 ZK1307.3 ZK1307.7 ZK131.11 ZK1320.11 ZK1320.13 ZK1321.4 ZK177.11 ZK177.2 ZK177.9 ZK180.6 ZK185.3 ZK185.5 ZK218.11 ZK218.5 ZK218.7 ZK228.10 ZK228.13 ZK262.20 ZK262.4 ZK285.2 ZK287.7 ZK287.9
ZK328.6 ZK353.4 ZK353.9 ZK354.8 ZK380.2 ZK380.5 ZK381.58 ZK39.10 ZK402.5 ZK418.10 ZK418.11 ZK418.7 ZK430.5 ZK470.14 ZK507.1 ZK507.3 ZK512.11 ZK512.2 ZK512.4 ZK512.7 ZK54.3 ZK546.3 ZK546.5 ZK563.2 ZK593.2
ZK593.9 ZK596.2 ZK6.8 ZK616.1 ZK622.5 ZK632.10 ZK632.11 ZK632.12 ZK632.14 ZK632.2 ZK637.14 ZK643.6 ZK662.5 ZK666.12 ZK666.14 ZK669.2 ZK673.1 ZK682.7 ZK686.1 ZK688.10 ZK688.9 ZK697.14 ZK721.4 ZK742.3 ZK757.1
ZK757.10 ZK783.5 ZK783.7 ZK792.5 ZK822.1 ZK822.10 ZK829.1 ZK84.5 ZK856.11 ZK867.2 ZK897.10 ZK899.1 ZK899.2 ZK899.5 ZK909.7 ZK930.2 ZK930.4 ZK930.6 ZK938.1 ZK938.3 ZK970.8 zmp-1 zmp-3 znf-207 ztf-11
ztf-20 ztf-22 ztf-25 ztf-26 ztf-28 ztf-31 ztf-8 zyg-11 zzz-1

Transcription factor: nsy-7 (Transcription factor nsy-7)
